Synaptic term: regulation of synaptic vesicle priming
Species: Homo sapiens
Database: SynGO expert annotations, shown on human orthologs
Identifier: GO:0010807
Parent terms: under synaptic vesicle priming

Genes annotated directly (7):
- NAPA (NSF attachment protein alpha): (Intact tissue, Cultured neurons, Genetic transformation, Antibody, Whole-cell patch clamp, Western blot, IP + WB/MSMS) PMID 21040848
- STXBP5 (syntaxin binding protein 5): (Intact tissue, Genetic transformation, Whole-cell patch clamp) PMID 16880125; (Intact tissue, Genetic transformation, Whole-cell patch clamp) PMID 16895441; (Intact tissue, Cell-free system, Genetic transformation, Over-expression, Wide-field fluorescence, Whole-cell patch clamp, unlisted assay type) PMID 16880125; (Intact tissue, Cultured neurons, Cell-free system, Genetic transformation, Antibody, Electrophysiology, Western blot) PMID 18936251
- OSBPL2 (oxysterol binding protein like 2): (Cultured neurons, Antibody, Confocal) PMID 36577376
- SYP (synaptophysin): (Cultured neurons, Genetic transformation, Optical physiology) PMID 31090538
- NAPB (NSF attachment protein beta): (Intact tissue, Cultured neurons, Genetic transformation, Antibody, Whole-cell patch clamp, Western blot, IP + WB/MSMS) PMID 21040848
- BRSK1 (BR serine/threonine kinase 1): (Cultured neurons, Over-expression, Electrophysiology, IP + WB/MSMS, Western blot) PMID 16630837
- SYNGR3 (synaptogyrin 3): (Cultured neurons, Genetic transformation, Optical physiology) PMID 31090538
